# abnormal keratinocyte proliferation

Organism: Mus musculus
Source: Mouse Genome Informatics, Mammalian Phenotype annotations of single-gene genotypes

anomaly in the ability of keratinocytes to undergo expansion by cell division

Genes whose perturbation gives this phenotype (1):
- Cyld (CYLD lysine 63 deubiquitinase): Cyld<tm1Ref>/Cyld<tm1Ref> PMID:16713561

Further genes annotated to more specific terms (37):
Acer1, Aldh3a2, Card14, Cdkn1b, Chuk, Cst6, Ctsl, Fermt1, Grhl3, Ift27, Il17c, Irf6, Itgb3, Itih5, Kdf1, Klf10, Krt2, Krt9, Lgals7, Lrig1, Paqr3, Pkp1, Pkp3, Ppard, Ppp1r13l,
Rassf9, Relb, Sgpp1, Sharpin, Shh, Slc27a4, Slc35e1, Slurp1, Slurp2, Tincr, Tnf, Trp63

Identifier: MP:0009582
Parent terms: is a abnormal cell proliferation; is a abnormal keratinocyte physiology
Child terms with annotated genes: increased keratinocyte proliferation (25); decreased keratinocyte proliferation (14)
